Gene set: carcinomatous
Species: Homo sapiens
Database: Harmonizome dataset GeneRIF Biological Term Annotations
Set type: biological term
Association: gene-biological term associations from literature-supported statements describing functions of genes
Measurement: association by literature curation

Genes (16):
- RXRG (retinoid X receptor gamma)
- CRHR1 (corticotropin releasing hormone receptor 1)
- AR (androgen receptor)
- BIRC5 (baculoviral IAP repeat containing 5)
- ABCC1 (ATP binding cassette subfamily C member 1 (ABCC1 blood group))
- RXRA (retinoid X receptor alpha)
- BAD (BCL2 associated agonist of cell death)
- TP53 (tumor protein p53)
- PAX8 (paired box 8)
- MCL1 (MCL1 apoptosis regulator, BCL2 family member)
- CDKN1A (cyclin dependent kinase inhibitor 1A)
- ABI1 (abl interactor 1)
- ERBB2 (erb-b2 receptor tyrosine kinase 2)
- BCL2 (BCL2 apoptosis regulator)
- SOX2 (SRY-box transcription factor 2)
- CDKN2A (cyclin dependent kinase inhibitor 2A)
